# BARRETTS ESOPHAGUS

Organism: Homo sapiens
Source: Enrichr library GWAS Catalog 2025
Set type: genes mapped to variants associated with a trait
Resource: https://www.ebi.ac.uk/gwas

Genes (9):
- CRTC1 (CREB regulated transcription coactivator 1)
- ALDH1A2 (aldehyde dehydrogenase 1 family member A2)
- FOXF1 (forkhead box F1)
- TMOD1 (tropomodulin 1)
- BLK (BLK proto-oncogene, Src family tyrosine kinase)
- BARX1 (BARX homeobox 1)
- HLA-C (major histocompatibility complex, class I, C)
- MSRA (methionine sulfoxide reductase A)
- FOXP1 (forkhead box P1)
